Organism: Homo sapiens
Source: miEAA, GO Annotations indirect mature

microRNAs (15):
hsa-miR-1266-5p, hsa-miR-211-3p, hsa-miR-299-5p, hsa-miR-335-5p, hsa-miR-3943, hsa-miR-4270, hsa-miR-4323, hsa-miR-4441, hsa-miR-4518, hsa-miR-5699-5p, hsa-miR-652-5p, hsa-miR-6732-3p, hsa-miR-6754-5p, hsa-miR-6769a-3p, hsa-miR-6793-3p

microRNA set: positive regulation of chemokine (C-C motif) ligand 1 production (GO:0071654)
